Organism: Mus musculus
Source: MSigDB 2026.2.Mm, GO biological process

Members (113):
- 1700009N14Rik (RIKEN cDNA 1700009N14 gene)
- Akap5 (A kinase anchor protein 5)
- Akt1 (Akt serine/threonine kinase 1)
- Bag3 (BCL2-associated athanogene 3)
- Bmp4 (bone morphogenetic protein 4)
- Brca1 (breast cancer 1, early onset)
- Cacnb4 (calcium channel, voltage-dependent, beta 4 subunit)
- Card10 (caspase recruitment domain family, member 10)
- Cav2 (caveolin 2)
- Cd2ap (CD2-associated protein)
- Cdh1 (cadherin 1)
- Cdk1 (cyclin dependent kinase 1)
- Cdk5rap3 (CDK5 regulatory subunit associated protein 3)
- Cdkn2a (cyclin dependent kinase inhibitor 2A)
- Chp2 (calcineurin-like EF hand protein 2)
- Crebbp (CREB binding protein)
- Dmap1 (DNA methyltransferase 1-associated protein 1)
- Dtx3l (deltex 3-like, E3 ubiquitin ligase)
- Ect2 (epithelial cell transforming 2)
- Edn1 (endothelin 1)
- Efcab7 (EF-hand calcium binding domain 7)
- Eif2ak3 (eukaryotic translation initiation factor 2 alpha kinase 3)
- Ep300 (E1A binding protein p300)
- F2 (coagulation factor II)
- Fam170a (family with sequence similarity 170, member A)
- Fermt2 (fermitin family member 2)
- Flna (filamin, alpha)
- Fyn (Fyn proto-oncogene, Src family tyrosine kinase)
- Gli3 (GLI-Kruppel family member GLI3)
- Glis2 (GLIS family zinc finger 2)
- Gper1 (G protein-coupled estrogen receptor 1)
- Hcls1 (hematopoietic cell specific Lyn substrate 1)
- Hdac3 (histone deacetylase 3)
- Hnrnpm (heterogeneous nuclear ribonucleoprotein M)
- Hsp90aa1 (heat shock protein 90, alpha (cytosolic), class A member 1)
- Hsp90ab1 (heat shock protein 90 alpha (cytosolic), class B member 1)
- Hyal2 (hyaluronoglucosaminidase 2)
- Ifnar1 (interferon (alpha and beta) receptor 1)
- Ifnar2 (interferon (alpha and beta) receptor 2)
- Ifnb1 (interferon beta 1, fibroblast)
- Ifng (interferon gamma)
- Igtp (interferon gamma induced GTPase)
- Il6 (interleukin 6)
- Ins1 (insulin I)
- Ins2 (insulin II)
- Ipo5 (importin 5)
- Ipo7 (importin 7)
- Irgm1 (immunity-related GTPase family M member 1)
- Irgm2 (immunity-related GTPase family M member 2)
- Jak1 (Janus kinase 1)
- Jak2 (Janus kinase 2)
- Jup (junction plakoglobin)
- Kat7 (K(lysine) acetyltransferase 7)
- Lamtor5 (late endosomal/lysosomal adaptor, MAPK and MTOR activator 5)
- Larp7 (La ribonucleoprotein 7, transcriptional regulator)
- Lep (leptin)
- Limk2 (LIM domain kinase 2)
- Mapk1 (mitogen-activated protein kinase 1)
- Mapk14 (mitogen-activated protein kinase 14)
- Mavs (mitochondrial antiviral signaling protein)
- Mcoln1 (mucolipin 1)
- Mcrs1 (microspherule protein 1)
- Mepce (methylphosphate capping enzyme)
- Ngfr (nerve growth factor receptor (TNFR superfamily, member 16))
- Nmd3 (NMD3 ribosome export adaptor)
- Npm1 (nucleophosmin 1)
- Nutf2 (nuclear transport factor 2)
- Ogt (O-linked N-acetylglucosamine (GlcNAc) transferase (UDP-N-acetylglucosamine:polypeptide-N-acetylglucosaminyl transferase))
- Ormdl3 (ORM1-like 3 (S. cerevisiae))
- Park7 (Parkinson disease (autosomal recessive, early onset) 7)
- Parp1 (poly (ADP-ribose) polymerase family, member 1)
- Parp9 (poly (ADP-ribose) polymerase family, member 9)
- Pik3r1 (phosphoinositide-3-kinase regulatory subunit 1)
- Pik3r2 (phosphoinositide-3-kinase regulatory subunit 2)
- Pinx1 (PIN2/TERF1 interacting, telomerase inhibitor 1)
- Ppp3cb (protein phosphatase 3, catalytic subunit, beta isoform)
- Prkcd (protein kinase C, delta)
- Prkcq (protein kinase C, theta)
- Prkd1 (protein kinase D1)
- Psen1 (presenilin 1)
- Ptgs2 (prostaglandin-endoperoxide synthase 2)
- Ptpn22 (protein tyrosine phosphatase, non-receptor type 22 (lymphoid))
- Ptpn5 (protein tyrosine phosphatase, non-receptor type 5)
- Ran (RAN, member RAS oncogene family)
- Rasl2-9 (RAS-like, family 2, locus 9)
- Rbm22 (RNA binding motif protein 22)
- Sesn2 (sestrin 2)
- Shh (sonic hedgehog signaling molecule)
- Sigmar1 (sigma non-opioid intracellular receptor 1)
- Smo (smoothened, frizzled class receptor)
- Src (src proto-oncogene, non-receptor tyrosine kinase)
- Stk11 (serine/threonine kinase 11)
- Tardbp (TAR DNA binding protein)
- Tcf7l2 (transcription factor 7 like 2, T cell specific, HMG box)
- Tek (TEK receptor tyrosine kinase)
- Tert (telomerase reverse transcriptase)
- Tesk1 (testis specific protein kinase 1)
- Tfrc (transferrin receptor)
- Tgfb1 (transforming growth factor, beta 1)
- Tgfb2 (transforming growth factor, beta 2)
- Tnfrsf1a (tumor necrosis factor receptor superfamily, member 1a)
- Tpr (translocated promoter region, nuclear basket protein)
- Trim28 (tripartite motif-containing 28)
- Trim8 (tripartite motif-containing 8)
- Tyk2 (tyrosine kinase 2)
- Uaca (uveal autoantigen with coiled-coil domains and ankyrin repeats)
- Ubr5 (ubiquitin protein ligase E3 component n-recognin 5)
- Wwtr1 (WW domain containing transcription regulator 1)
- Xbp1 (X-box binding protein 1)
- Yap1 (yes-associated protein 1)
- Zc3h12a (zinc finger CCCH type containing 12A)
- Zic1 (zinc finger protein of the cerebellum 1)
- Zpr1 (ZPR1 zinc finger)

Set: GOBP_POSITIVE_REGULATION_OF_PROTEIN_LOCALIZATION_TO_NUCLEUS
positive regulation of protein localization to nucleus
Exact source: GO:1900182
